AK120413
Homo sapiens, Probes & Drugs

Targets (5):
- KCNH2 (potassium voltage-gated channel subfamily H member 2): biochemical pActivity 5.92
- NMBR (neuromedin B receptor): cellular pActivity 5.16
- GRPR (gastrin releasing peptide receptor): cellular pActivity 5.19
- NR1I2 (nuclear receptor subfamily 1 group I member 2): biochemical pActivity 5.46
- BRS3 (bombesin receptor subtype 3): agonist; biochemical pActivity 7.74; cellular pActivity 7.33
